Organism: Xenopus laevis
Source: Alliance of Genome Resources disease annotations
Evidence codes: IEA electronic annotation

Associated genes (2):
- jup.L (junction plakoglobin L homeolog): implicated via orthology, IEA based on JUP (Hsa)
- jup.S (junction plakoglobin S homeolog): implicated via orthology, IEA based on JUP (Hsa)

Disease: arrhythmogenic right ventricular dysplasia 12
An arrhythmogenic right ventricular dysplasia that has material basis in heterozygous mutation in the gene encoding junction plakoglobin (JUP) on chromosome 17q21.
Identifier: DOID:0110083
Synonyms: arrhythmogenic right ventricular cardiomyopathy 12; ARVC12; ARVD12; familial arrhythmogenic right ventricular dysplasia 12
Parent terms: is a arrhythmogenic right ventricular cardiomyopathy; is a autosomal dominant disease
